Phenotype: normal protein localization to late endosome membrane
Species: Schizosaccharomyces pombe
Database: PomBase single-locus phenotype annotations
Description: A cell phenotype observed in the vegetative growth phase of the life cycle in which the localization of a protein to the late endosome membrane is normal (i.e. indistinguishable from wild type).
Identifier: FYPO:0007286
Synonyms: normal protein localisation to late endosome membrane; normal protein localization to late endosome membrane during vegetative growth; normal protein localization to prevacuolar compartment membrane
Parent terms: is a normal protein localization to late endosome

Genes whose perturbation gives this phenotype (1):
- vps33 (tethering complex ATP-binding subunit VPS33): vps33delta (deletion, microscopy) PMID:12868054
